KRI1 (Homo sapiens): relations recorded in curated interaction databases

KRI1 interacts with AATF (BioGRID) [PMID 26344197]; ABT1 (BioGRID) [PMID 33961781]; ACE2 (BioGRID) [PMID 36057605]; ANKRD28 (IntAct/BioGRID) [PMID 24255178]; ANLN (BioGRID) [PMID 31586073]; APEX1 (BioGRID) [PMID 34079125]; APOBEC3D (BioGRID) [PMID 33961781]; AURKAIP1 (IntAct/BioGRID) [PMID 29568061]; AXL (IntAct/BioGRID) [PMID 35384245]; BARD1 (BioGRID) [PMID 22990118]; BICD1 (BioGRID) [PMID 28718761]; BIRC3 (BioGRID) [PMID 30948266]; CBX6 (IntAct/BioGRID) [PMID 21282530, 33961781]; CBX8 (IntAct/BioGRID) [PMID 21282530]; CCDC140 (BioGRID) [PMID 33961781]; CCNF (BioGRID) [PMID 33729478]; CDC14A (BioGRID) [PMID 28675297]; CDC14B (IntAct/BioGRID) [PMID 27880917]; CDKL2 (IntAct/BioGRID) [PMID 32707033]; CEBPZ (BioGRID) [PMID 24981860]; CENPA (BioGRID) [PMID 34079125]; CEP70 (IntAct/BioGRID) [PMID 32296183]; CHD3 (BioGRID) [PMID 28977666]; CHD4 (BioGRID) [PMID 28977666]; CHMP4C (BioGRID) [PMID 31586073].
KRI1 interacts with CIT (BioGRID) [PMID 31586073]; CSNK2A1 (IntAct) [PMID 22113938]; CTSS (BioGRID) [PMID 34709727]; DAXX (BioGRID) [PMID 33961781]; DCAF4 (BioGRID) [PMID 37689310]; DDRGK1 (BioGRID) [PMID 32807901]; DDX21 (BioGRID) [PMID 33961781]; DDX23 (BioGRID) [PMID 34079125]; DHX40 (BioGRID) [PMID 34079125]; DNAJB6 (BioGRID) [PMID 33957083]; DOT1L (BioGRID) [PMID 35850772]; DPP4 (BioGRID) [PMID 34709727]; DYNLT1 (BioGRID) [PMID 28718761]; DYRK1A (BioGRID) [PMID 31024071]; E4F1 (BioGRID) [PMID 33961781]; ECT2 (BioGRID) [PMID 31586073]; EFTUD2 (BioGRID) [PMID 28515276]; EIF2AK2 (IntAct/BioGRID) [PMID 32707033]; EP300 (BioGRID) [PMID 33742100]; EPHA10 (IntAct/BioGRID) [PMID 35384245]; EPHB4 (IntAct/BioGRID) [PMID 35384245]; ERBB3 (IntAct/BioGRID) [PMID 35384245]; ESR2 (IntAct) [PMID 21182203]; ETV3 (IntAct/BioGRID) [PMID 35140242]; FBL (IntAct/BioGRID) [PMID 29568061, 34079125].
KRI1 interacts with FGFBP1 (BioGRID) [PMID 33961781]; FGFR3 (IntAct/BioGRID) [PMID 35384245]; FLT1 (IntAct/BioGRID) [PMID 35384245]; FLT3 (IntAct/BioGRID) [PMID 35384245]; FOXA1 (BioGRID) [PMID 27926873]; FZR1 (BioGRID) [PMID 33306668]; G3BP1 (IntAct/BioGRID) [PMID 19615732]; GLDC (BioGRID) [PMID 34244482]; GLI4 (BioGRID) [PMID 33961781]; GSK3B (IntAct/BioGRID) [PMID 32707033]; H1-1 (BioGRID) [PMID 26186194, 33961781]; H1-2 (BioGRID) [PMID 33961781]; H1-3 (BioGRID) [PMID 33961781]; H1-4 (IntAct/BioGRID) [PMID 28514442, 33961781]; H1-6 (IntAct/BioGRID) [PMID 28514442, 33961781]; H1-7 (BioGRID) [PMID 33961781]; H2AB2 (BioGRID) [PMID 33961781]; H2AB3 (BioGRID) [PMID 33961781]; H2AC11 (BioGRID) [PMID 33961781]; H2AC13 (BioGRID) [PMID 33961781]; H2AC15 (BioGRID) [PMID 33961781]; H2AC16 (BioGRID) [PMID 33961781]; H2AC17 (BioGRID) [PMID 33961781]; H2AC20 (BioGRID) [PMID 33961781]; H2AC4 (BioGRID) [PMID 33961781].
KRI1 interacts with H2AC8 (BioGRID) [PMID 33961781]; H2AX (BioGRID) [PMID 33961781]; H2BC26 (BioGRID) [PMID 33961781]; H3C1 (IntAct/BioGRID) [PMID 29568061]; H3C10 (IntAct/BioGRID) [PMID 29568061]; H3C11 (IntAct/BioGRID) [PMID 29568061]; H3C12 (IntAct/BioGRID) [PMID 29568061]; H3C2 (IntAct/BioGRID) [PMID 29568061]; H3C3 (IntAct/BioGRID) [PMID 29568061]; H3C4 (IntAct/BioGRID) [PMID 29568061]; H3C6 (IntAct/BioGRID) [PMID 29568061]; H3C7 (IntAct/BioGRID) [PMID 29568061]; H3C8 (IntAct/BioGRID) [PMID 29568061]; HEXIM1 (BioGRID) [PMID 29845934]; HNRNPH1 (BioGRID) [PMID 26760575]; HNRNPU (IntAct/BioGRID) [PMID 26496610]; HOOK1 (BioGRID) [PMID 28718761]; HOOK3 (BioGRID) [PMID 28718761]; HSPBAP1 (IntAct/BioGRID) [PMID 24981860]; IFI16 (IntAct/BioGRID) [PMID 25665578, 25693804]; IL17B (BioGRID) [PMID 33961781]; JUN (IntAct) [PMID 25609649]; KIF23 (BioGRID) [PMID 31586073]; KLF16 (IntAct/BioGRID) [PMID 35140242]; KLF6 (IntAct/BioGRID) [PMID 35140242].
KRI1 interacts with KLF9 (IntAct/BioGRID) [PMID 35140242]; KRR1 (IntAct/BioGRID) [PMID 24981860, 33961781]; LARP7 (BioGRID) [PMID 29845934, 33961781]; LGALS7 (BioGRID) [PMID 24981860]; LGALS7B (BioGRID) [PMID 24981860]; LHX2 (IntAct/BioGRID) [PMID 35140242]; LIN28A (IntAct/BioGRID) [PMID 24778252, 33961781, 34816099]; LIN28B (BioGRID) [PMID 33961781]; LLPH (IntAct/BioGRID) [PMID 32296183]; LYAR (BioGRID) [PMID 33961781]; MAFB (BioGRID) [PMID 31822558]; MAGEB2 (BioGRID) [PMID 33961781]; MAST1 (IntAct/BioGRID) [PMID 32707033]; MEN1 (BioGRID) [PMID 35850772]; MERTK (IntAct/BioGRID) [PMID 35384245]; MGST3 (IntAct) [PMID 29568061]; MKI67 (IntAct/BioGRID) [PMID 26949251]; MKRN1 (BioGRID) [PMID 32460013]; MNDA (IntAct/BioGRID) [PMID 25665578]; MOB2 (BioGRID) [PMID 37536630]; MOB3B (BioGRID) [PMID 37536630]; MPHOSPH10 (BioGRID) [PMID 26344197]; MRM1 (BioGRID) [PMID 29568061]; MRPL18 (BioGRID) [PMID 33961781]; MUSK (IntAct/BioGRID) [PMID 35384245].
KRI1 interacts with MYC (BioGRID) [PMID 36424410]; MYO3B (IntAct/BioGRID) [PMID 32707033]; MYO6 (IntAct/BioGRID) [PMID 29467281]; NEIL1 (BioGRID) [PMID 33961781]; NHLH1 (IntAct/BioGRID) [PMID 35140242]; NIFK (BioGRID) [PMID 33961781, 34079125]; NLE1 (BioGRID) [PMID 37689310]; NOL12 (BioGRID) [PMID 26186194, 33961781]; NOP53 (BioGRID) [PMID 33961781]; NOP56 (IntAct/BioGRID) [PMID 26496610, 34079125]; NPM1 (BioGRID) [PMID 35271311]; NPM3 (BioGRID) [PMID 33961781]; NR2C2 (BioGRID) [PMID 30463901]; NUP43 (BioGRID) [PMID 37689310]; OASL (IntAct/BioGRID) [PMID 30833792, 33961781]; PABPC5 (BioGRID) [PMID 33961781]; PARP1 (BioGRID) [PMID 34079125]; PAXIP1 (BioGRID) [PMID 22990118]; PDGFB (IntAct/BioGRID) [PMID 28514442]; PHB1 (BioGRID) [PMID 27025967]; PHLPP1 (BioGRID) [PMID 33397691]; PLEKHA4 (BioGRID) [PMID 31091453]; POLR1E (BioGRID) [PMID 34079125]; POLR1G (BioGRID) [PMID 34079125]; PRR11 (BioGRID) [PMID 26186194].
KRI1 interacts with PRR3 (BioGRID) [PMID 33961781]; PSKH1 (IntAct/BioGRID) [PMID 32707033]; PSMD14 (BioGRID) [PMID 30745168]; PURG (BioGRID) [PMID 33961781]; PYHIN1 (BioGRID) [PMID 28077445]; RAB11A (IntAct/BioGRID) [PMID 29568061]; RAF1 (BioGRID) [PMID 36244648]; RARA (BioGRID) [PMID 35271311]; RBM19 (BioGRID) [PMID 33961781]; RBM4B (BioGRID) [PMID 33961781]; RC3H1 (BioGRID) [PMID 30209976]; RC3H2 (BioGRID) [PMID 30209976]; REXO4 (BioGRID) [PMID 33961781]; RNF151 (BioGRID) [PMID 33961781]; RPL10 (BioGRID) [PMID 33961781]; RPL13 (BioGRID) [PMID 33961781]; RPL13A (BioGRID) [PMID 33961781]; RPL17 (BioGRID) [PMID 33961781]; RPL19 (BioGRID) [PMID 33961781]; RPL23A (BioGRID) [PMID 33961781]; RPL26 (BioGRID) [PMID 33961781]; RPL3 (BioGRID) [PMID 33961781]; RPL31 (BioGRID) [PMID 33961781, 34079125]; RPL35 (BioGRID) [PMID 33961781]; RPL36AL (BioGRID) [PMID 33961781].
KRI1 interacts with RPL4 (BioGRID) [PMID 33961781]; RPL6 (BioGRID) [PMID 26186194]; RPL7 (BioGRID) [PMID 33961781]; RPL7A (BioGRID) [PMID 33961781]; RPLP0 (IntAct/BioGRID) [PMID 16169070, 33961781]; RPS10 (BioGRID) [PMID 33961781]; RPS13 (BioGRID) [PMID 33961781]; RPS14 (IntAct/BioGRID) [PMID 28514442, 33961781]; RPS16 (BioGRID) [PMID 33961781, 35271311]; RPS19 (BioGRID) [PMID 33961781]; RPS2 (BioGRID) [PMID 26186194, 33961781]; RPS24 (BioGRID) [PMID 34079125]; RPS3 (BioGRID) [PMID 33961781]; RPS6 (IntAct/BioGRID) [PMID 29568061, 33961781, 34079125]; RPS8 (BioGRID) [PMID 33961781]; RPS9 (BioGRID) [PMID 33961781]; RPSA (BioGRID) [PMID 26186194, 33961781]; RPSA2 (BioGRID) [PMID 33961781]; RRP1B (IntAct) [PMID 20926688]; SAFB (IntAct/BioGRID) [PMID 30021884]; SH3GLB1 (IntAct) [PMID 20562859]; SIRT7 (BioGRID) [PMID 22586326]; SNRNP40 (BioGRID) [PMID 37689310]; SNRNP70 (BioGRID) [PMID 29802200]; SOX15 (IntAct/BioGRID) [PMID 35140242].
KRI1 interacts with SOX2 (IntAct/BioGRID) [PMID 35140242]; SRPK1 (IntAct/BioGRID) [PMID 32707033]; SRPK2 (IntAct/BioGRID) [PMID 32707033]; SRPK3 (IntAct/BioGRID) [PMID 32707033]; SRSF1 (BioGRID) [PMID 33961781]; SRSF3 (BioGRID) [PMID 33961781]; SRSF5 (BioGRID) [PMID 33961781]; SRSF6 (BioGRID) [PMID 33961781]; SUPT16H (BioGRID) [PMID 26344197]; SURF6 (BioGRID) [PMID 33961781]; SYK (IntAct/BioGRID) [PMID 32707033]; TEK (IntAct/BioGRID) [PMID 35384245]; TGOLN2 (IntAct/BioGRID) [PMID 29568061]; THAP3 (BioGRID) [PMID 33961781]; TLX2 (IntAct/BioGRID) [PMID 35140242]; TRIM67 (BioGRID) [PMID 36215168]; TTN (IntAct/BioGRID) [PMID 30021884]; USP7 (BioGRID) [PMID 36243803]; UTP23 (BioGRID) [PMID 33961781]; UTP4 (BioGRID) [PMID 34079125]; XRCC6 (BioGRID) [PMID 30585729]; YBX1 (BioGRID) [PMID 33961781]; YBX2 (BioGRID) [PMID 33961781]; ZBTB2 (BioGRID) [PMID 33301849]; ZBTB47 (BioGRID) [PMID 33961781].
KRI1 interacts with ZC3H10 (BioGRID) [PMID 33961781]; ZC3H18 (BioGRID) [PMID 29298432]; ZC3H3 (BioGRID) [PMID 26186194, 33961781]; ZC3HAV1 (BioGRID) [PMID 33961781]; ZCRB1 (IntAct/BioGRID) [PMID 28514442, 33961781]; ZNF330 (BioGRID) [PMID 34079125]; ZNF346 (BioGRID) [PMID 33961781]; ZNF467 (BioGRID) [PMID 33961781]; ZNF485 (BioGRID) [PMID 33961781]; ZNF574 (BioGRID) [PMID 33961781]; ZNF71 (BioGRID) [PMID 33961781]; ZNF764 (BioGRID) [PMID 33961781].